Organism: Homo sapiens
Source: Enrichr library Rummagene signatures
Set type: gene sets mined from supplementary tables of open-access papers
Resource: https://rummagene.com/

Labelled up (21):
CELSR3, PHGDH, ARHGAP18, CDH1, COL6A1, MT2A, SESN3, MXD4, PLCB1, DICER1, GNS, GPCPD1, CPOX, TRIB1, CELSR1, MDK, ADAM9, ARID5B, MT1X, ABCC2, BNIP3L

Gene set: PMC8863481-3758697.f1.docx-2-GENE UP 1
Study: PMC8863481
